# TCF15 (transcription factor 15)

Organism: Homo sapiens
Source: ChEA3 tissue library, urinary
Content: genes co-expressed with the factor in samples of this tissue

Co-expressed genes (300):
SH2D3C, MFNG, HPDL, CMTM7, CCNY, RPS20P14, RALA, GMFG, RASIP1, ORAI1, VAMP5, CIMIP2A, EDN1, GIMAP4, AC012671.2, CLEC1A, MTCO1P3, AC009245.3, PTX3, GNGT2, RGS10, CPNE5, RPL35AP4, ADGRL4, RPL34P34,
RP5-1052M9.1, RPL7P2, MTND4LP1, RP11-563H6.1, RP11-67P15.1, GRAP, CYCSP45, HMGB1P22, CDK2AP1, RP11-328L11.1, RP11-174N3.4, MTND4P24, FAM43A, RGCC, MTND6P3, AC008065.1, HHEX, RP11-36C20.1, CNRIP1, RP5-1174J21.1, EIF1P3, IFITM2, RP11-655G22.2, RTN3P1, MTCO2P2,
PIGY, SIT1, NSMCE3, MTND4P13, ARL2BPP6, ESM1, RP11-692N5.2, KDR, AC019084.7, ECSCR, ROBO4, SOCS1, MYCT1, RP11-234N17.1, RPL32P14, ROBO2P1, CLEC14A, BACC1, PPIAL4E, XCL2, FKBP1A, CCDC74BP1, SIRPG, CCN2, NRROS,
ESAM, COX7CP1, CTD-2320J21.1, PRR29, F2R, RP11-302F12.1, GSKIP, PIM2, CCL4, CTD-2528L19.3, CPNE2, AC079767.3, BTF3P14, BTF3P11, GIMAP7, FAM89B, HCST, TRAC, RAB33A, RP11-12M9.3, RP11-57C13.5, CCL4L2, AC092933.3, AC008759.1, SRP14,
CDH5, OSTC, RPS23P8, RP11-771F20.1, TIMM8BP2, MTND6P4, PGF, ICAM2, GZMA, AC017080.1, CTD-2184D3.1, RPS3AP25, RP11-40C6.2, RP11-798K23.5, ABRACL, CD99, AL645728.1, GPSM3, PECAM1, CHRNA6, APLN, RPS13, RPL29P33, CD8B, ATP1B3,
ABI3, FGF16, TNFSF18, GNG11, TRBC2, SOX18, RP11-24C14.1, TNFRSF10D, RP11-277P12.6, CD37, LTB, CTB-88F18.3, SEMA6B, AC092066.6, STEAP1B, ITGA5, IGHV7-34-1, RPS29, RDH14, CCL8, PLEKHO2, PRPH2, RP11-25I15.1, FAM124B, CDK2AP2,
RP11-478C6.4, CTB-159G17.3, POMP, LUZP6, SNU13, SWAP70, PEX39, CTC-505O3.1, HBEGF, DNLZ, ARPC4, TPSB2, CH17-8C20.5, TMEM88, RP11-244J10.1, IGLC7, CTC-398G3.1, CAPZB, RPL5P22, TOMM7, TNFRSF10C, SEC61B, TRMT112, IGHG4, DIPK2B,
RP11-298I3.5, CD69, IGHG3, CXCL13, RP5-1099D15.1, BCL6B, CEACAM21, FCRL6, AC005786.3, TRIML2, APOBEC3C, LYPLA2, AC097713.5, RPL30P7, RP11-283C24.2, PWP1, GNAI2, RP11-345J4.6, RAC2, PITPNC1, EOMES, CAPN11, CCL2, SH3BGRL3, MYDGF,
COX17, KLF2, GCK, SOX7, APOBEC3H, ATP5F1EP2, RP11-546B8.5, SERP1, IFNG, RP11-156G14.6, NAALADL1, XCL1, FHL3, RP1-273G13.2, PLXND1, RPS4XP4, TPSAB1, HLA-DPA2, TOX2, TRGC2, CTD-2571L23.9, SOX30, CAVIN3, GNG5, CTA-276O3.4,
AP1S2, AFAP1L1, CTC-428G20.1, TRBV3-1, EGFL7, BCL10, RP1-102E24.1, ACVRL1, UBE2J1, BRK1, SEC14L1, RP11-253E3.1, FN3KRP, RP11-80H18.3, PSMB1, PSMA3, GZMK, TNFRSF8, LDLRAD2, AP001052.1, IGLC1, LCK, RHOA, RPL41P2, HYAL2,
RHOJ, CCZ1, RPS3AP6, IGHV1-68, KNOP1P5, RPL39P36, CRTAM, DCTD, AC104698.2, HCLS1, PDE2A, ACKR1, PAPSS1, CLEC9A, ANKRD1, SDHAF2, UBE2N, SLC29A1, GZMM, DLL4, SEC11C, CLIC1, RP11-425L10.1, RP11-680H20.1, NDUFS5P5,
RP11-550C4.4, PREX1, IGFLR1, ENG, FGFBP2, TRIML1, RGS4, DYSF, BCL11B, DNAJC25-GNG10, MT-ATP8, RFLNB, TMSB4XP4, RP11-174E22.2, RPL7P9, CXCL2, CLDN5, RPSAP52, CHRAC1, AC073657.1, RP11-415I12.1, CTD-2555K7.1, ACTR10, S1PR1, TRIAP1
